# Neuroendocrine cell, Bladder, Bladder Cancer

Organism: Homo sapiens
Source: CellMarker 2.0
Tissue: Bladder
Condition: Bladder Cancer

Marker genes (6):
- SYP (synaptophysin): review (PMID 32929335)
- SCG2 (secretogranin II): review (PMID 32929335)
- CHGB (chromogranin B): review (PMID 32929335)
- NCAM1 (neural cell adhesion molecule 1): review (PMID 32929335)
- CHGA (chromogranin A): review (PMID 32929335)
- ENO2 (enolase 2): review (PMID 32929335)

Cell Ontology: CL:0000165
Papers: Identification of glycogene-type and validation of ST3GAL58 as a biomarker predicts clinical outcome and cancer cell invasion in urinary bladder cancer. Theranostics 2020 (PMID 32929335)
